PMC6961210-mmc4.xlsx-Adipose UP-Ensembl Gene ID
Homo sapiens, Enrichr library Rummagene signatures

Study: PMC6961210
Set type: gene sets mined from supplementary tables of open-access papers
Resource: https://rummagene.com/

Labelled up (587):
LPAR5, CENPO, FAM229B, TPBG, HLA-DRB3, NCF1B, ZDHHC11B, PAXX, MC1R, L3MBTL1, GET4, SIGLEC11, PLPP5, APOL1, SHOX2, UBE2L6, PABPC1L, PIK3R5, ITGA3, TSLIG3C, ZNF341, HLA-DMB, LILRA4, ULK3, PCDH19,
KLRC4, ZGPAT, ABI3, SGSM2, CD8B2, UCKL1, PRKCD, PPP1R18, ZNF112, STAT4, PDE1A, SAMD10, ZNF735, LIME1, AARS2, PABPN1, RAB24, CYBA, HLA-DRA, WDR91, PLXNA1, ITLN2, PSRC1, LTB4R2, ANKRD52,
ARHGAP5, CXCL2, DHX16, PIGO, UCN, STX1B, HDAC11, ZNF512B, BBS1, AGAP3, LGALS7B, RAC2, IFI30, HLA-DRB1, TMSB4X, TFEB, CCDC40, MROH6, TNFRSF10B, ASPRV1, ARPC3, IRF7, DLG5, D2HGDH, BAG5,
UPK1B, PLEKHG4, CBLN3, FLI1, FLYWCH1, NCKAP1L, SGSH, CHI3L1, AMIGO2, MICALL2, NADSYN1, CCDC78, ALKBH6, SLX1A, FAM53A, PIAS3, PSMB8, BCL2A1, TSEN54, LILRB1, DDX5, RPS6KA1, PKP1, ZNF585B, ARPC5,
RAPGEF1, SNX20, AADAT, ERCC3, ARHGDIB, TLR2, SYNJ2, LY6G6C, CELF2, LY86, IDUA, WIPF1, CCDC159, AP1G2, SYK, BST2, GGA1, TRPM4, TAP2, CDC42, DERL3, FAM47E-STBD1, CCR2, GZMK, PDZD8,
CCNL2, BRICD5, HCLS1, LPXN, LTB4R, LILRA2, SH3BP1, SH2D1A, PSME2, BTG1, TCF7, SLC38A6, HLA-DRB5, CASP1, ARRDC1, REM1, MPEG1, NKX3-1, CFAP119, CD83, TRMT10A, CLIP4, ABCC10, NOMO1, IL10RA,
ACBD6, STAT2, NOD2, TRIM69, LYSMD2, CNPY3, LY96, E4F1, ADAMTS13, SCIMP, RILPL2, RABL2A, TCF15, MILR1, CDK20, RABL2B, NLRP1, TMEM91, SLC15A3, NICN1, ETS1, FAHD2B, RARA, GREB1, SHFL,
MYO7A, EVI2A, ZNF655, HCN3, VPS9D1, LGALS9, SEMA4C, TRAF4, ZNF679, HAGHL, DGCR8, TMC6, EME2, FCHSD1, LRRC14, RNASEK, PSMB10, CPA4, ACAD10, TRPV2, HLA-DMA, CDC42SE2, ZDHHC23, GIMAP6, NOMO2,
CXCL5, SLC37A2, HAVCR2, B4GALNT4, CXCL10, WBP1, CD8B, ABCC3, CD74, PSMB9, GBP1, IL10RB, CDK10, PSME1, IRF2, PNKP, SLX1B, AFAP1, CXCL16, RHBDF1, CD274, LAPTM5, TXNRD2, THOC5, HEATR6,
CD180, TNFAIP6, ZNF585A, TNFRSF10C, UBA7, PJVK, HLA-DRB4, RNF215, RAD9A, KLRC1, PTK2B, GPRIN3, CENPT, PIK3IP1, HSF4, PIK3AP1, KCNAB2, PTPN6, KIFC2, ARHGAP30, SPATS2, INHA, ORAI3, TAP1, CCM2,
TBX2, HLA-DQB1, DENND2D, STX16, POLM, PARVG, FAM229A, CTSG, MROH1, UPK3BL1, PPP1R9B, CRYBB1, GSAP, TNPO2, TMEM80, SLC2A6, SPG7, MRNIP, SEMA4D, IRF8, FAM107B, OGFOD2, CXCL3, GBP2, SCRIB,
ADCK5, PLEKHG3, BTK, LGALS9B, TASL, RNASET2, NPHP4, WDR27, PCDHB8, ZNF706, PLXNA3, TBKBP1, ARHGEF1, ABCB6, PRSS53, CDH26, P2RX6, SH3GLB2, KCNAB3, OSR1, MAN2B1, KYAT1, WARS1, KIAA1755, RAB8B,
CSAD, RNF216, RNF112, STK11IP, PMEPA1, EML2, PIEZO1, TNFRSF14, SLC12A9, UNC93B1, FCSK, CD86, WDR59, IP6K2, USF1, FAM156A, SCUBE2, ARHGAP4, CDK3, PCDHB13, ARHGAP39, ZNF513, SPATA20, APOL4, LAP3,
CDK5RAP3, PARP10, LSP1, AMT, SMAD9, CST6, IDO1, FERMT3, CCDC154, AREG, APOL2, NAT9, ITLN1, SIPA1, CD28, SHC1, CFAP91, OASL, CPT1C, TNFRSF10D, GPSM3, PLXNB3, TMEM175, NECTIN3, KRTCAP3,
SLAMF7, LAT2, RECQL5, CACNB3, RTP4, LACTB, CD48, GRB2, IL2RG, ADAMTSL1, HMGXB3, PPFIBP2, NIPA1, GPR183, CPT1B, BRF1, FAHD2A, RHPN1, MYO1G, TMEM150B, GRN, ASIC3, CXCL9, ARPC1B, TMC7,
TAF1C, MR1, TNFRSF18, MLPH, E2F6, NLRC4, MOCOS, KRT14, FHL5, OAS2, SNX22, NINL, DACT3, ZNF722, FOXP4, CYTH2, P2RY1, LILRA1, ZDHHC1, ZFP28, C1QTNF6, DRC12, COL17A1, PILRB, KRT15,
DGKQ, PRKCA, BTBD19, FGL2, ZNF385A, ZNF506, IGHMBP2, MYO9B, FBXL6, ADAM8, RHBDF2, NRROS, LGALS7, LTO1, PHKG2, INTS4, CD40, ABCB9, CD8A, MTHFSD, ZNF486, CA9, DNAJC9, OSTF1, TMEM255A,
BRME1, CD52, DOK2, PAN2, MICAL1, CDH24, CCDC91, RNF227, TEPSIN, MRTFA, TMEM273, PTPN18, SIN3B, AMDHD2, CXCL6, DEFB124, TBC1D12, HGS, PLXNA4, NDRG1, SPESP1, RCBTB2, PLEKHO1, DOCK10, DALRD3,
TRPV1, SAP30BP, APOL6, FBXO6, CDC37, HLA-DQB2, FNBP1, THBS3, EBF4, TMCO6, PRDM15, TRIM3, PLD2, NCF1, TTLL3, PWP2, HEXD, ALOX15B, APBB3, PYROXD2, ADCY7, CCR5, SS18L1, LILRB5, PCNX3,
PIGG, PLSCR3, CCDC74A, VAX2, PHYHD1, OLR1, HLA-DQA1, VMAC, IRF5, IGF1R, APOL3, EDA2R, DCST2, TAPBP, SASH3, TNFRSF10A, TELO2, LY9, SLC45A3, CCDC88B, RELL2, NPDC1, IL34, SIGLEC16, LGALS9C,
TRIM21, SPNS1, FGD2, HLA-DQA2, ZNF239, SLC25A35, LAYN, B2M, TMEM44, STAT1, CD82, FHOD1, CD37, RHBDL1, DRC3, GBP3, MAPK12, SFXN3, PCDHGA6, DSC3, KLHL17, HLA-DOA, HSD17B3, SLC25A29, SIGLEC10,
STARD5, SLC44A3, FBXL8, CXCL1, LILRA3, COL9A2, ASPHD2, CD53, FAM47E, CCDC74B, CLCN2, SLC9A5, POMT2, NUP85, DUOX1, GRK2, ECEL1, SEMA4A, NOMO3, HVCN1, FAM156B, TLR8, NMI, TMEM234, ABCC5,
SLC26A11, DRC4, PLK2, CEP97, FCHO1, RPP38, FCER1A, CD300A, ACER3, MAPK11, WDR73, QPCT, HDAC10, ZDHHC11, B9D1, MAN2C1, AP5Z1, TCTN1, NCF1C, SSH3, NRBP2, RHOT2, PRKCB, LILRB2, ALDH3A1,
VMP1, PTPDC1, WDR55, CTSH, LILRA6, ARFRP1, OSBPL7, HES1, ACTR2, LCP1, ITGAL, MIGA2
